retinal ganglion cell axon guidance
Homo sapiens, Harmonizome dataset GO Biological Process Annotations 2025

The process in which the migration of an axon growth cone of a retinal ganglion cell (RGC) is directed to its target in the brain in response to a combination of attractive and repulsive cues. (Gene Ontology, GO_0031290)

Link: http://amigo.geneontology.org/amigo/term/GO:0031290
Set type: biological process
Association: gene-biological process associations from curated gene annotations
Measurement: association by literature curation

Genes (7):
ALCAM, EPHB1, NRP1, PTPRM, ROBO2, SLIT2, VEGFA
